Organism: Gallus gallus
Source: Gene Ontology annotations
Aspect: biological process
Evidence codes: IEA electronic annotation

Genes annotated directly (1):
- HES1 (hes family bHLH transcription factor 1): involved in, IEA

Further genes annotated to more specific terms (1):
OSR1

GO term: renal interstitial fibroblast development
The process whose specific outcome is the progression of a renal interstitial fibroblast over time, from its formation to the mature structure.
Identifier: GO:0072141
Synonyms: kidney interstitial cell development
Parent terms: is a cell development; part of kidney interstitial fibroblast differentiation
Child terms with annotated genes: metanephric interstitial fibroblast development (1)
